# positive regulation of sodium ion transmembrane transporter activity

Organism: Homo sapiens
Source: Gene Ontology annotations
Aspect: biological process
Evidence codes: IDA direct assay; IMP mutant phenotype

Any process that activates or increases the frequency, rate or extent of sodium ion transmembrane transporter activity.

Genes annotated directly (2):
- WNK3 (WNK lysine deficient protein kinase 3): involved in, IDA PMID:16275913; IMP PMID:21613606
- WNK2 (WNK lysine deficient protein kinase 2): involved in, IMP PMID:21733846

Further genes annotated to more specific terms (5):
ACTN4, CHP1, FGF13, SCN1B, TESC

Identifier: GO:2000651
Synonyms: positive regulation of sodium transporter activity
Parent terms: is a positive regulation of ion transmembrane transporter activity; is a positive regulation of sodium ion transmembrane transport; is a regulation of sodium ion transmembrane transporter activity
Child terms with annotated genes: positive regulation of sodium:proton antiporter activity (3); positive regulation of voltage-gated sodium channel activity (2)
